I-SMAD binding (GO:0070411)
Mus musculus, miEAA, GO Annotations indirect mature

microRNAs (67):
mmu-miR-200a-3p, mmu-miR-34c-5p, mmu-miR-27b-3p, mmu-miR-17-5p, mmu-miR-30a-5p, mmu-miR-301b-3p, mmu-miR-680, mmu-miR-541-5p, mmu-miR-24-2-5p, mmu-miR-18b-5p, mmu-miR-135a-5p, mmu-miR-10b-5p, mmu-miR-122-5p, mmu-miR-690, mmu-miR-669c-3p, mmu-miR-466q, mmu-miR-140-3p, mmu-miR-23a-3p, mmu-miR-3102-5p, mmu-miR-3065-5p, mmu-miR-425-5p, mmu-miR-27a-3p, mmu-miR-340-5p, mmu-miR-199a-3p, mmu-miR-140-5p,
mmu-miR-9-5p, mmu-miR-30c-5p, mmu-miR-1199-5p, mmu-miR-709, mmu-let-7b-5p, mmu-miR-497b, mmu-miR-1894-5p, mmu-miR-124-3p, mmu-miR-10a-5p, mmu-miR-106b-5p, mmu-miR-706, mmu-miR-324-3p, mmu-miR-203-5p, mmu-miR-185-5p, mmu-miR-362-3p, mmu-miR-23b-5p, mmu-miR-665-3p, mmu-miR-298-5p, mmu-miR-24-3p, mmu-miR-136-5p, mmu-miR-339-5p, mmu-miR-431-5p, mmu-miR-181a-5p, mmu-miR-467f, mmu-miR-23b-3p,
mmu-miR-149-5p, mmu-miR-146b-5p, mmu-miR-466f-3p, mmu-miR-297a-5p, mmu-miR-15a-5p, mmu-miR-434-3p, mmu-miR-877-3p, mmu-miR-223-3p, mmu-miR-18a-5p, mmu-miR-3082-5p, mmu-miR-329-3p, mmu-miR-2183, mmu-miR-7b-5p, mmu-miR-26a-5p, mmu-miR-21a-5p, mmu-miR-669e-5p, mmu-miR-323-5p
